# PMC2891586__F3

Organism: Homo sapiens
Source: Harmonizome dataset PFOCR Pathway Figure Associations 2024
Set type: pathway
Association: protein-pathway associations extracted from figures in published literature
Measurement: association by literature curation

Protein-Protein Interactions Essentials: Key Concepts to Building and Analyzing Interactome Networks (Pathway Figure Optical Character Recognition, )

Genes (31):
- DLL1 (delta like canonical Notch ligand 1)
- DLL3 (delta like canonical Notch ligand 3)
- DLL4 (delta like canonical Notch ligand 4)
- DTX1 (deltex E3 ubiquitin ligase 1)
- DTX2 (deltex E3 ubiquitin ligase 2)
- DTX3 (deltex E3 ubiquitin ligase 3)
- DTX3L (deltex E3 ubiquitin ligase 3L)
- DTX4 (deltex E3 ubiquitin ligase 4)
- DVL1 (dishevelled segment polarity protein 1)
- DVL2 (dishevelled segment polarity protein 2)
- DVL3 (dishevelled segment polarity protein 3)
- EP300 (EP300 lysine acetyltransferase)
- GSK3B (glycogen synthase kinase 3 beta)
- HES1 (hes family bHLH transcription factor 1)
- HES5 (hes family bHLH transcription factor 5)
- ITCH (itchy E3 ubiquitin protein ligase)
- JAG1 (jagged canonical Notch ligand 1)
- JAG2 (jagged canonical Notch ligand 2)
- LFNG (LFNG O-fucosylpeptide 3-beta-N-acetylglucosaminyltransferase)
- MAML1 (mastermind like transcriptional coactivator 1)
- MFNG (MFNG O-fucosylpeptide 3-beta-N-acetylglucosaminyltransferase)
- NCSTN (nicastrin)
- NFKB1 (nuclear factor kappa B subunit 1)
- NUMB (NUMB endocytic adaptor protein)
- NUMBL (NUMB like endocytic adaptor protein)
- PSEN1 (presenilin 1)
- PSEN2 (presenilin 2)
- PSENEN (presenilin enhancer, gamma-secretase subunit)
- RBPJL (recombination signal binding protein for immunoglobulin kappa J region like)
- RFNG (RFNG O-fucosylpeptide 3-beta-N-acetylglucosaminyltransferase)
- SMAD4 (SMAD family member 4)

Study: PMC2891586
Link: https://pfocr.wikipathways.org/figures/PMC2891586__F3.html
